detection of mechanical stimulus involved in sensory perception of touch
Gallus gallus, Gene Ontology annotations

The series of events involved in the perception of touch in which a mechanical stimulus is received and converted into a molecular signal.

Identifier: GO:0050976
Synonyms: perception of touch, detection of mechanical stimulus; perception of touch, sensory detection of mechanical stimulus; perception of touch, sensory transduction of mechanical stimulus; sensory detection of mechanical stimulus during perception of touch; sensory transduction of mechanical stimulus during perception of touch; tactition, sensory detection of mechanical stimulus
Parent terms: is a detection of mechanical stimulus involved in sensory perception; part of sensory perception of touch
Aspect: biological process
Evidence codes: IEA electronic annotation

Genes annotated directly (2):
- KCNA1 (potassium voltage-gated channel subfamily A member 1): involved in, IEA
- TMEM87B (transmembrane protein 87B): involved in, IEA
